Gene list: MP:0008469 abnormal protein level
Species: Mus musculus
Database: Enrichr library MGI Mammalian Phenotype 2017
Set type: genes associated with a phenotype

Genes (11):
Esrp2, Fn1, Galc, Ido1, Il10, Kcnip3, Lep, Pon3, Setd7, Stra6, Usp19
